# L-glutamine metabolic process

Organism: Dictyostelium discoideum
Source: Gene Ontology annotations
Aspect: biological process
Evidence codes: IBA biological aspect of ancestor; IDA direct assay; IEA electronic annotation

The chemical reactions and pathways involving glutamine, 2-amino-4-carbamoylbutanoic acid.

Genes annotated directly (1):
- pyr1-3 (aspartate carbamoyltransferase): involved in, IDA PMID:2568162; IEA; IBA

Genes annotated directly: involved in, IEA (7):
asnB, DDB_G0275307, DDB_G0278573, DDB_G0286603, DDB_G0291984, DDB_G0292246, DDB_G0295781

Further genes annotated to more specific terms (3):
- glnA2 (glutamine synthetase type I)
- glnA1 (glutamate-ammonia ligase)
- glnA3 (glutamate-ammonia ligase)

Identifier: GO:0006541
Synonyms: glutamine metabolism
Parent terms: is a proteinogenic amino acid metabolic process
Child terms with annotated genes: L-glutamine biosynthetic process (3)
